positive regulation of translation (GO:0045727)
Homo sapiens, miEAA, GO Annotations mature

microRNAs (2):
hsa-miR-15b-5p, hsa-miR-16-5p
